# regulation of ubiquitin protein ligase activity (GO:1904666)

Organism: Mus musculus
Source: miEAA, GO Annotations indirect mature

microRNAs (34):
mmu-miR-758-3p mmu-miR-466k mmu-miR-26a-5p mmu-miR-466b-3p mmu-miR-466c-3p mmu-miR-466i-3p mmu-miR-466l-5p mmu-miR-466o-3p mmu-miR-466d-3p mmu-miR-1b-5p mmu-miR-144-3p mmu-miR-466i-5p mmu-miR-15a-5p mmu-miR-17-5p mmu-miR-466a-3p mmu-miR-467g mmu-miR-466d-5p mmu-miR-342-3p mmu-miR-466m-3p mmu-miR-335-3p mmu-miR-297b-3p mmu-miR-466p-3p mmu-miR-466f-3p mmu-miR-362-3p mmu-miR-466e-3p
mmu-miR-24-3p mmu-miR-329-3p mmu-miR-466h-3p mmu-miR-101b-3p mmu-miR-101a-3p mmu-miR-377-3p mmu-miR-5119 mmu-miR-9-5p mmu-miR-218-5p
